Genes that may be involved in estrogen receptor-negative breast cancer
Homo sapiens, Enrichr library Enrichr Users Contributed Lists 2020

Set type: gene lists contributed by users
Resource: https://maayanlab.cloud/Enrichr

Genes (314):
ABI2, ABL1, ACAA1, ACTN1, ADAM12, ADAMTS6, ADCY9, ADSL, AIM2, AJUBA, AKT1, ALAD, ALG10, ALG10B, AMACR, AMOTL1, ANGPTL2, ANKRD50, AQP3, ARHGAP18, ARHGAP32, ARHGAP35, ARHGAP8, ARIH2, ARPIN,
ASTN2, ATP10A, ATP8B2, ATXN1, ATXN2, AXL, B2M, BAG3, BCL2A1, BGN, BMP1, BMPR2, BNC2, BRD3, BTBD7, CAMSAP1, CCDC149, CCDC71L, CD248, CD274, CD36, CD99L2, CDH5, CDK10, CDK5RAP2,
CDKL5, CDR2, CELSR1, CHAC2, COL15A1, COL1A1, COL5A1, COL6A2, COL6A3, COMMD8, COQ7, CORO2A, COXFA4, COXFA4L2, CREB1, CREBBP, CRIPT, CRISPLD2, CRTAP, CSPP1, CTBP2, CXCL10, CXXC5, DAB2, DAB2IP,
DCTN1, DDX31, DIAPH1, DLG5, DPM2, DYNC1LI2, DZIP3, ECM1, EDNRA, EHD2, EIF2S1, ELMOD2, EMP2, ENAH, ENC1, ENTPD7, EP300, ERCC6L2, ETS2, EWSR1, F2R, FAU, FBXO5, FBXW2, FGF18,
FHL1, FKBP10, FZD2, GADD45B, GAPVD1, GEMIN8, GLRX, GOSR1, GPRC5A, GRIP1, GRTP1, GTPBP10, GXYLT1, GXYLT2, GZMB, GZMH, HERC4, HERPUD2, HEYL, HIC2, HMCN1, HP, HPR, HSDL1, HSPB1,
HSPB6, HSPG2, IGF1R, IGIP, INTU, IP6K2, IRF2BPL, ITGBL1, KANK2, KDM4B, KIAA0232, KIAA1217, KLF9, KLHL42, KRABD3, LACTB2, LAMA4, LAMB1, LAMB2, LAMC1, LEO1, LFNG, LIG4, LMF2, LOX,
LRPAP1, LRRC32, LTBP2, LUZP1, LZTS1, MCC, MEGF9, MME, MMP14, MMP19, MMP2, MN1, MRPL11, MRPL47, MTERF4, MTR, MYO15A, MYO1D, MYOF, NACC2, NAPA, NATD1, NEO1, NHSL3, NID1,
NID2, NKD2, NOL12, NR2F2, NR4A3, NSMCE1, NUAK1, NUP214, NUP50, OLFML2A, OSBPL6, OTUD7B, PCDH7, PCGF2, PCOLCE, PDE3A, PDGFRA, PDPK1, PDPK2P, PDPN, PFDN4, PHAX, PHC2, PHF12, PHLDB1,
PIK3AP1, PLA2G12A, PMP22, PPIC, PRKAR2A, PRKG1, PRRC1, PTPN3, PTPRM, RABGAP1, RABL2A, RABL2B, RALGDS, RBM19, RBM38, RBMS2, RBMS3, RBPMS, RECK, RHEB, RNASEL, RNF10, RNF135, RNF207, RPL22,
RPS16, RTN4, RUNX1T1, RYBP, SAA4, SAP30L, SCAMP4, SEMA6D, SETBP1, SGSH, SH2D3C, SH3GLB2, SH3PXD2A, SHB, SIN3A, SKIL, SLC12A2, SLC20A1, SLIT2, SMAD5, SMAD6, SMARCB1, SMCR8, SMTN, SNX21,
SNX27, SORCS2, SPAG1, SPARC, SPOCK1, SPTAN1, SPTBN1, SREK1, SRGAP1, SRPX, SRRM2, SRSF8, STX17, SUB1, SYNJ2BP, TAX1BP3, TBC1D13, TBC1D14, TBC1D16, TBC1D2, TCF4, THY1, TIE1, TM9SF3, TMEM115,
TMEM184C, TMEM223, TMEM245, TMEM50A, TNFRSF18, TNPO1, TNS1, TNS4, TOR1AIP2, TPM3, TRAF4, TRAM2, TRIM66, TRIM68, TRIM8, TRIP12, TSHZ3, UBE2L3, UBE2L5, USP8, VCAN, VEZF1, VRK2, VSTM4, WDR33,
WDR35, WDR74, WSB2, WWC2, YAP1, ZBTB34, ZC3H14, ZCCHC24, ZFP36L1, ZFYVE1, ZNF423, ZNF469, ZNF668, ZNF697
